Organism: Mus musculus
Source: miEAA, miRTarBase mature

microRNAs (1):
mmu-miR-503-5p

microRNA set: Acvr2b
